Irinotecan pathway
Homo sapiens, Enrichr library BioPlanet 2019

Set type: genes taking part in a curated pathway
Resource: https://tripod.nih.gov/bioplanet/

Genes (13):
ABCC1, ABCC2, ABCG2, APC, BCHE, CES1, CES2, CYP3A4, CYP3A5, UGT1A1, UGT1A10, UGT1A6, UGT1A9
